microRNA set: MMP13
Species: Homo sapiens
Database: miEAA, miRTarBase mature

microRNAs (9):
hsa-miR-100-5p, hsa-miR-125b-5p, hsa-miR-127-3p, hsa-miR-132-3p, hsa-miR-140-5p, hsa-miR-143-3p, hsa-miR-27a-3p, hsa-miR-27b-3p, hsa-miR-9-5p
